Gene list: regulation of oviposition (GO:0046662)
Species: Caenorhabditis elegans
Database: WormEnrichr library GO Biological Process GeneRIF
Set type: genes linked to the term through PubMed papers that mention both

Genes (18):
daf-5, egl-17, egl-30, ets-4, goa-1, kcnl-2, lin-12, pdfr-1, scpl-1, sel-10, sem-4, ser-1, skr-1, sra-11, syg-1, tax-6, unc-73, unc-89
